Organism: Rattus norvegicus
Source: Gene Ontology annotations
Aspect: molecular function
Evidence codes: IDA direct assay

Genes annotated directly (2):
- Pitpna (phosphatidylinositol transfer protein, alpha): enables, IDA PMID:12641450
- Hnf4a (hepatocyte nuclear factor 4, alpha): enables, IDA PMID:11940586

GO term: stearic acid binding
Binding to stearic acid, the 18-carbon saturated fatty acid octadecanoic acid.
Identifier: GO:0070540
Parent terms: is a long-chain fatty acid binding
